Organism: Mus musculus
Source: CellMarker 2.0
Tissue: Heart
Condition: normal

Marker genes (3):
- Lrtm1 (leucine-rich repeats and transmembrane domains 1): experiment (PMID 33436583)
- Ptgds (prostaglandin D2 synthase (brain)): experiment (PMID 33436583)
- Slc25a13 (solute carrier family 25 (mitochondrial carrier, adenine nucleotide translocator), member 13): experiment (PMID 33436583)

Cell type: Ventricular cell, Heart
Papers: Cellular and molecular landscape of mammalian sinoatrial node revealed by single-cell RNA sequencing. Nature communications 2021 (PMID 33436583)
